positive regulation of peptide hormone secretion
Homo sapiens, miEAA, miRPathDB GO Biological process mature

microRNAs (4):
- hsa-miR-1-5p
- hsa-miR-135a-5p
- hsa-miR-200a-3p
- hsa-miR-574-3p
